Organism: Mus musculus
Source: miEAA, GO Annotations indirect mature

microRNAs (9):
- mmu-miR-124-3p
- mmu-miR-124-5p
- mmu-miR-145a-5p
- mmu-miR-17-5p
- mmu-miR-202-3p
- mmu-miR-202-5p
- mmu-miR-343
- mmu-miR-3473c
- mmu-miR-712-5p

microRNA set: renal vesicle induction (GO:0072034)
